Disease: Cohen syndrome
Species: Rattus norvegicus
Database: Alliance of Genome Resources disease annotations
Description: A syndrome characterized by facial dysmorphism, microcephaly, truncal obesity, impaired intellectual development, progressive retinopathy, and intermittent congenital neutropenia that has material basis in homozygous or compound heterozygous mutation in the VPS13B gene on chromosome 8q22.2.
Identifier: DOID:0111590
Synonyms: CHS1; COH; COH1; hypotonia, obesity, and prominent incisors; Norio syndrome; obesity-hypotonia syndrome
Parent terms: is a autosomal recessive disease; is a intellectual disability; is a microcephaly; is a myopia; is a syndrome; is a Muscle Hypotonia; is a Developmental Disabilities; is a obesity
Evidence codes: IEA electronic annotation

Associated genes (3):
- Vps13a (vacuolar protein sorting 13 homolog A): implicated via orthology, IEA based on VPS13 (Sce)
- Vps13b (vacuolar protein sorting 13 homolog B): implicated via orthology, IEA based on VPS13B (Hsa), Vps13b (Mmu)
- Vps13c (vacuolar protein sorting 13 homolog C): implicated via orthology, IEA based on VPS13 (Sce)
